regulation of B cell cytokine production (GO:0002721)
Homo sapiens, miEAA, GO Annotations indirect mature

microRNAs (6):
- hsa-miR-346
- hsa-miR-425-5p
- hsa-miR-4269
- hsa-miR-4667-3p
- hsa-miR-1253
- hsa-miR-210-3p
